Organism: Homo sapiens
Source: DisGeNET, all sources
Class: Disease or Syndrome

Score 0.3 or more (16):
PEX1, PEX6, PEX3, PEX2, PEX16, PEX12, PEX10, PEX14, PEX11B, PEX26, PEX19, PEX5, HSD17B4, ABCD3, PEX13, PEX11A

Score below 0.1, mostly text-mined (20):
PHEX CAT GNPAT ABCD1 PAF1 ABCD2 TSPO CHRM3 CYP3A4 DBI ETFA GPD1 LPA PAFAH1B1 PEX7 ACOX2 AGPS BCAP31 HSD17B7 ABITRAM

Disease: Zellweger Syndrome
UMLS: C0043459
